Organism: Mus musculus
Source: Gene Ontology annotations
Aspect: biological process
Evidence codes: IBA biological aspect of ancestor; IGI genetic interaction; IMP mutant phenotype

Genes annotated directly (9):
- Atm (ataxia telangiectasia mutated): acts upstream of or within, IMP PMID:8843194
- Atrx (ATRX, chromatin remodeler): acts upstream of or within, IMP PMID:15242786
- Ccne1 (cyclin E1): acts upstream of or within, IGI with Ccne2 PMID:24586195
- Ccne2 (cyclin E2): acts upstream of or within, IGI with Ccne1 PMID:24586195
- Dmc1 (DNA meiotic recombinase 1): involved in, IBA
- Haspin (histone H3 associated protein kinase): involved in, IMP PMID:25645018
- Meioc (meiosis specific with coiled-coil domain): involved in, IMP PMID:28380054
- Rad50 (RAD50 double strand break repair protein): acts upstream of or within, IMP PMID:19001091 | involved in, IBA
- Rad51 (RAD51 recombinase): acts upstream of or within, IMP PMID:22778135 | involved in, IBA

Further genes annotated to more specific terms (72):
1700028K03Rik, 4930447C04Rik, Ago4, Ankrd31, Bag6, Bend2, Brip1, Ccnb1ip1, Cep63, Cpeb1, Dnmt3c, Ehmt2, Fancd2, Fbxo47, Gcna, Hormad1, Hormad2, Iho1, Kash5, Mael, Majin, Mcmdc2, Mei1, Mei4, Meiob,
Mlh1, Mlh3, Mnd1, Morc2b, Mre11a, Msh4, Msh5, Ncapd2, Ncapd3, Ncaph, Ncaph2, Ndc1, Prdm9, Psmc3ip, Rad21l, Rec8, Rnf212, Rnf212b, Shoc1, Sirt7, Skp1, Smc2, Smc4, Spata22, Spdya,
Spidr, Spo11, Stag3, Sun1, Syce1, Syce1l, Syce2, Syce3, Sycp1, Sycp3, Syde1, Terb1, Terb2, Terf1, Tex11, Tex12, Tex15, Tex19.1, Trip13, Ube2b, Wapl, Zcwpw1

GO term: chromosome organization involved in meiotic cell cycle
A process of chromosome organization that is involved in a meiotic cell cycle.
Identifier: GO:0070192
Synonyms: chromosome organisation involved in meiosis; meiotic chromosome organization
Parent terms: is a chromosome organization; is a meiotic cell cycle process
Child terms with annotated genes: homologous chromosome pairing at meiosis (66); synaptonemal complex assembly (27); meiotic chromosome condensation (7); meiotic telomere clustering (15)
